# progressive familial heart block

Organism: Homo sapiens
Source: Rat Genome Database disease ontology annotations
Evidence codes: IAGP association of genotype and phenotype

A heart conduction disease characterized by autosomal dominant inheritance of a cardiac conduction defect that may progress to complete atrioventricular (AV) block and maybe asymptomatic of manifest as shortness of breath, dizziness, syncope, abdominal pain, heart failure or sudden death.

Genes annotated directly (3):
- CASQ2 (calsequestrin 2): IAGP from ClinVar PMID:23861362
- SCN5A (sodium voltage-gated channel alpha subunit 5): IAGP from ClinVar; IAGP from ClinVar PMID:10508990; IAGP from ClinVar PMID:10532948; 51 more
- DSP (desmoplakin): IAGP from ClinVar PMID:25741868

Further genes annotated to more specific terms (1):
TRPM4

Identifier: DOID:0111073
Synonyms: familial Lenegre disease; familial Lev disease; familial Lev-Lenegre disease; familial PCCD; hereditary bundle branch defect; hereditary bundle branch system defect
Parent terms: is a heart conduction disease
Child terms with annotated genes: Progressive Familial Heart Block Type I (2)
